# Pulmonary sequestration

Organism: Homo sapiens
Source: Enrichr library Rare Diseases AutoRIF Gene Lists
Set type: genes associated with a disease
Resource: https://amp.pharm.mssm.edu/geneshot/

Genes (104):
ACE, ADRA2A, ADRB2, ALB, ALK, ATM, AVP, BCR, BMPR2, C2, C3, C4B, C5, CA2, CASP3, CAV1, CCL2, CCL3, CCL4, CD14, CD34, CD36, CD4, CD55, CD59,
CD68, CEACAM5, CFTR, CHIA, COIL, CPM, CXCL1, CXCL12, CXCL2, CXCL5, CXCL8, CXCR2, CXCR4, CYBB, DICER1, EPCAM, F2, GAL, GPI, HBB, HMGB1, HMOX1, HOXB5, HP, ICAM1,
IL10, IL13, IL6, KIT, KRAS, KY, LBP, MAL, MARCO, MIP, MPO, MSC, MVD, MYD88, NKX2-1, NMS, NODAL, NOS2, NOS3, NPC1, NPC2, NUCLEOLIN, PAH, PAM, PLAT,
POLE, POMC, PTGS2, PVR, RAN, RELA, REN, RHO, RHOA, SACS, SCD, SCT, SPN, SRI, STAT3, STRADA, TAFAZZIN, TAT, TF, TG, TGFB1, THBS1, TIRAP, TLR4, TNF,
TNFRSF1A, TTPA, UBC, VWF
